Friend murine leukemia virus (ISOLATE FB29): curated Gene Ontology annotations
Source: UniProt-GOA
Evidence codes: ISS sequence or structural similarity

host cell cytoplasm (cellular component, GO:0030430)
- gag (Gag polyprotein): located in, ISS
- pol (Gag-Pol polyprotein): located in, ISS

host cell late endosome membrane (cellular component, GO:0044185)
- pol: located in, ISS

host cell plasma membrane (cellular component, GO:0020002)
- gag: located in, ISS
- pol: located in, ISS
- P0DOH5 (Glyco-Gag protein): located in, ISS
